# myoblast migration involved in skeletal muscle regeneration

Organism: Homo sapiens
Source: Gene Ontology annotations
Aspect: biological process
Evidence codes: IBA biological aspect of ancestor; IEA electronic annotation; ISS sequence or structural similarity

The process in which a myoblast migrates along an entire fiber to the site of injury. A myoblast is a mononucleate cell type that, by fusion with other myoblasts, gives rise to the myotubes that eventually develop into skeletal muscle fibers.

Genes annotated directly (3):
- AKIRIN1 (akirin 1): involved in, ISS; IBA; IEA
- ANXA1 (annexin A1): involved in, IEA
- MSTN (myostatin): involved in, ISS; IEA

Identifier: GO:0014839
Parent terms: is a myoblast migration; part of skeletal muscle tissue regeneration
